Organism: Xenopus laevis
Source: Alliance of Genome Resources disease annotations
Evidence codes: IEA electronic annotation

Associated genes (1):
- spr.L: implicated via orthology, IEA based on SPR (Hsa)

Disease: sepiapterin reductase deficiency
A dystonia characterized by sustained muscle contractions with diurnal fluctuations, axial hypotonia, oculogyric crises, delays in motor and cognitive development and severe dopamine and serotonin deficiencies that has material basis in mutation in the SPR gene on chromosome 2p resulting in sepiapterin reductase deficiency.
Identifier: DOID:0111168
Synonyms: dopa-responsive dystonia due to sepiapterin reductase deficiency; DRD due to SRD; SPR deficiency; SRD
Parent terms: is a autosomal dominant disease; is a autosomal recessive disease; is a dystonia; is a inherited metabolic disorder; is a Psychomotor Disorders
